GO term: axonemal basal plate
Species: Xenopus tropicalis
Database: Gene Ontology annotations
Description: Part of the axoneme consisting of a highly electron-dense region at the distal end of the ciliary transition zone within the axonemal lumen at which the axonemal central pair of microtubules is connected to the rest of the axonemal structure.
Identifier: GO:0097541
Synonyms: axoneme basal plate
Parent terms: is a cellular anatomical structure; part of axoneme
Aspect: cellular component
Evidence codes: IBA biological aspect of ancestor

Genes annotated directly (1):
- wdpcp (WD repeat containing planar cell polarity effector): is active in, IBA
